# CCUGUAG

Organism: Gallus gallus
Source: miEAA, miRBase Seed family mature

microRNAs (1):
gga-miR-1775-3p
